Organism: Drosophila melanogaster
Source: Alliance of Genome Resources disease annotations
Evidence codes: IEA electronic annotation

Associated genes (4):
- CG1640 (uncharacterized protein): marker via orthology, IEA based on Gpt (Rno)
- Dsp1 (Dorsal switch protein 1): marker via orthology, IEA based on Hmgb1 (Rno)
- PCNA (Proliferating cell nuclear antigen): marker via orthology, IEA based on Pcna (Rno)
- PCNA2 (Proliferating cell nuclear antigen 2): marker via orthology, IEA based on Pcna (Rno)

Further genes annotated to more specific terms (6):
- Ae2 (Anion exchanger 2)
- alpha-Spec (alpha Spectrin)
- Ank (Ankyrin)
- beta-Spec (beta Spectrin)
- hts (hu li tai shao)
- Ndae1 (Na[+]-driven anion exchanger 1)

Disease: obstructive jaundice
A cholestasis characterized by yellowish pigmentation of the skin and sclera due to high bilirubin levels resulting from biliary tract obstruction.
Identifier: DOID:13603
Synonyms: cholestatic jaundice; cholestatic jaundice syndrome; mechanical jaundice; obstructive hyperbilirubinemia
Parent terms: is a cholestasis; is a Jaundice
Child terms with annotated genes: hereditary spherocytosis (6)
